immunodeficiency 121
Homo sapiens, Alliance of Genome Resources disease annotations

A severe combined immunodeficiency that is characterized by T-, B-, NK+/- severe combined immunodeficiency associated with failure to thrive, erythrodermia, diarrhea, and alopecia and that has material basis in heterozygous mutation in the PSMB10 gene on chromosome 16q22.

Identifier: DOID:0061087
Synonyms: IMD121; immunodeficiency 121 with autoinflammation
Parent terms: is a autosomal dominant disease; is a severe combined immunodeficiency
Evidence codes: IAGP association of genotype and phenotype

Associated genes (1):
- PSMB10 (proteasome 20S subunit beta 10): implicated, IAGP
